nervous system physiology variant
Caenorhabditis elegans, WormBase phenotype annotations

Animals exhibit variations in any physical or chemical process required for cells as a collective unit of the nervous system to carry out their normal functions or activities or be able to perceive and respond to stimuli, compared to control animals.

Identifier: WBPhenotype:0000612
Parent terms: is a organ system physiology phenotype
Child terms with annotated genes: neuron degeneration variant (64); sensory system variant (13); transmission of nerve impulse variant (55); neuron physiology phenotype (74)

Genes whose perturbation gives this phenotype (2):
- sir-2.1 (NAD-dependent protein deacetylase sir-2.1): (RNAi) WBPaper00040154
- unc-26 (Synaptojanin): (allele) WBPaper00004275

Further genes annotated to more specific terms (197):
21ur-12283, 21ur-2713, 21ur-7573, abi-1, acr-16, acr-2, alfa-1, apb-3, aqp-2, arl-13, arl-3, arl-8, avr-15, C02C6.16, C27A12.11, casy-1, ccpp-1, cdh-4, ced-10, ced-4, ced-5, ceh-2, ceh-28, cha-1, che-1,
chtb-1, cil-7, cla-1, clec-78, cmk-1, cnb-1, coq-1, crh-1, crt-1, ctl-2, daf-19, dbl-1, deg-3, des-2, dhc-1, dig-1, dlk-1, droe-4, drp-1, dyci-1, dyf-13, dyf-18, dyf-2, dyf-5, dyn-1,
eat-18, eat-2, eat-6, ebp-3, egl-1, egl-21, egl-30, egl-4, egl-46, emb-27, end-1, erd-2.2, F07C6.4, F20C5.11, F30H5.3, F46A8.5, F46H5.3, F54F7.14, F54F7.8, F58E10.8, flp-17, fshr-1, fzo-1, gar-3, gas-1,
gcy-28, gcy-33, glrx-10, goa-1, H01G02.4, hbl-1, hlh-30, hrde-1, hrg-7, inpp-5K, ire-1, irx-1, K03A11.8, K07E12.10, K07E12.11, kap-1, kcnl-2, klp-11, klp-6, lev-1, lev-10, lev-8, lgc-55, lin-39, M04C9.10,
manf-1, mapk-15, mcu-1, mec-1, mec-4, mec-8, mes-1, mev-1, mig-10, mig-38, mir-2, mkk-4, mlt-11, moag-4, nab-1, nhr-49, npr-1, nra-2, nuo-1, osm-3, oxy-5, par-1, pdhk-2, plr-1, ppfr-1,
pqe-1, psd-1, ptl-1, pxf-1, rab-3, rer-1, ric-7, rig-3, sek-1, sek-3, sid-1, sid-2, sid-3, skn-1, slo-2, smf-1, smf-2, snb-1, snn-1, snt-1, soc-1, spr-4, sql-1, srtx-1, syd-2,
syd-9, syg-2, T10A3.2, T10A3.5, tax-2, tax-4, tax-6, tba-1, tdc-1, tph-1, tps-2, try-15, ttll-11, ttx-3, uev-3, unc-10, unc-104, unc-115, unc-116, unc-13, unc-16, unc-18, unc-31, unc-38, unc-40,
unc-43, unc-47, unc-5, unc-55, unc-57, unc-69, unc-76, unc-86, unc-94, uncp-18, vha-10, vha-12, vps-39, vps-41, wdr-60, xtr-1, Y34D9A.7, Y43F8B.3, Y54G11A.22, Y54G11A.24, zag-1, ZK1290.18
